Organism: Gallus gallus
Source: Gene Ontology annotations
Aspect: biological process
Evidence codes: IBA biological aspect of ancestor; IEA electronic annotation; ISS sequence or structural similarity

Genes annotated directly (4):
- ATP6V1H (ATPase H+ transporting V1 subunit H): involved in, IBA
- CLN6 (ceroid-lipofuscinosis, neuronal 6, late infantile, variant): involved in, IBA; IEA
- LAMP1 (lysosomal associated membrane protein 1): involved in, IEA; ISS
- LAMP2 (lysosomal associated membrane protein 2): involved in, IEA; ISS

Genes annotated directly: involved in, IEA (7):
CLN5, VMA21, TMEM199, ATP6AP2, PPT1, TMEM9, A0A8V0ZVA9

GO term: lysosomal lumen acidification
Any process that reduces the pH of the lysosomal lumen, corresponding to an increase in hydrogen ion concentration.
Identifier: GO:0007042
Synonyms: lysosome pH reduction
Parent terms: is a vacuolar acidification
